Pathway: Transcriptional regulation of white adipocyte differentiation
Species: Rattus norvegicus
Database: Reactome, Enrichment Map gene sets
Identifier: 10185357
Note: members projected from human orthologs

Genes (4):
- Hdac3 (histone deacetylase 3)
- Rxra (retinoid X receptor alpha)
- Pparg (peroxisome proliferator-activated receptor gamma)
- Ncor2 (nuclear receptor co-repressor 2)
